purine-rich negative regulatory element binding
Canis lupus familiaris, Gene Ontology annotations

Binding to a 30-bp purine-rich negative regulatory element; the best characterized such element is found in the first intronic region of the rat cardiac alpha-myosin heavy chain gene, and contains two palindromic high-affinity Ets-binding sites (CTTCCCTGGAAG). The presence of this element restricts expression of the gene containing it to cardiac myocytes.

Identifier: GO:0032422
Parent terms: is a transcription cis-regulatory region binding
Aspect: molecular function
Evidence codes: IBA biological aspect of ancestor; IEA electronic annotation

Genes annotated directly (2):
- PURA (purine rich element binding protein A): enables, IEA; IBA
- PURG (purine rich element binding protein G): enables, IEA; IBA
